# retinitis pigmentosa 62

Organism: Homo sapiens
Source: Alliance of Genome Resources disease annotations
Evidence codes: IAGP association of genotype and phenotype

A retinitis pigmentosa that has material basis in mutation in the MAK gene on chromosome 6p24.2.

Associated genes (1):
- MAK (male germ cell associated kinase): implicated, IAGP

Identifier: DOID:0110380
Synonyms: MAK-RELATED CONDITION; MAK-RELATED DISORDERS; MAK-RELATED RETINOPATHY; RP62
Parent terms: is a autosomal recessive disease; is a retinitis pigmentosa
